Gene list: 11906190-Table2b-1
Species: Homo sapiens
Database: Harmonizome dataset GeneSigDB Published Gene Signatures
Study: PMID:11906190
Link: http://genesigdb.org/genesigdb/signaturedetail.jsp?signatureId=11906190-Table2b-1
Set type: PubMedID
Association: gene-PubMedID associations by PubMedID of publication reporting gene signature
Measurement: association by data aggregation

Genes (12):
PDCD2, PSMG1, RBBP7, PDAP1, MOGS, EIF3D, PSMD7, BUB1B, HNRNPK, SEC23B, AP3M2, MCFD2
